# MYOD1 (myogenic differentiation 1) (part 5 of 5)

Organism: Homo sapiens
Source: UniBind robust binding sites
Method: ChIP-seq peaks with a well-placed motif match, within 1000 bases of a transcription start site; from most of the collection's experiments

Genes with a site, most supported first, continued:
XRN1 TRPC1 AC072028.1 PCOLCE2 U2SURP U2SURP-AS1 CHST2 RPS17P10 DIPK2A PLSCR2 ENSG00000279320 ENSG00000243620 GYG1 HPS3 ENSG00000240216 TM4SF18-AS1 TM4SF1 TM4SF1-AS1 AC108751.4 WWTR1-AS1 COMMD2 RNF13 AC117386.2 ENSG00000278234 SERP1
EIF2A SELENOT ERICH6 ERICH6-AS1 SIAH2 ENSG00000289005 SUCNR1 P2RY1 PLCH1 GMPS KCNAB1 TIPARP LINC00886 ENSG00000240875 LINC00880 CCNL1 PTX3 VEPH1 SLC66A1LP SHOX2 GFM1 LXN LOC100287290 ENSG00000279311 IL12A
IL12A-AS1 C3orf80 RNU7-136P KPNA4 KRT8P12 NMD3 AC131211.1 LOC105374191 GOLIM4 AC069243.1 ENSG00000206120 SEC62 FHL1P1 PRKCI SKIL TNIK ENSG00000279673 PLD1 ENSG00000227440 NLGN1 ANAPC15P2 AC104640.1 AC117465.1 FGFR3P4 AC007953.1
LOC105374235 USP13 AC125613.1 AC084211.1 LAMP3 MCF2L2 PARL RPSAP31 ENSG00000283765 VWA5B2 ALG3 EEF1AKMT4 EEF1AKMT4-ECE2 CAMK2N2 PSMD2 CHRD MAGEF1 LOC107986163 TMEM41A TMEM41A-DT SENP2 IGF2BP2 HRGP2 GPS2P2 MCF2L2P1
LINC02043 BCL6 ENSG00000289331 ENSG00000290021 LPP LPP-AS2 CLDN1 CCDC50 AC069421.3 LINC02026 ENSG00000232874 ENSG00000214145 TMEM44 ENSG00000229334 MIR3137 XXYLT1-AS2 RN7SL36P ACAP2 APOD AC124944.3 LINC00885 ENSG00000289219 PCYT1A DYNLT2B TM4SF19-AS1
ENSG00000272741 RN7SL738P UBXN7 UBXN7-AS1 NAA50P2 NRROS ENSG00000288990 PIGX CEP19 SENP5 ENSG00000289446 DLG1 DLG1-AS1 ENSG00000251535 AC079140.6 NEUID SLC49A3 AC139887.1 RNF212-DT CTBP1 CTBP1-DT TACC3 TMEM129 NELFA ASPNAT
ZFYVE28 CFAP99 RNF4 FAM193A TNIP2 AL121750.1 SLC75A1 ENSG00000249673 HTT-AS LRPAP1 ENSG00000284727 ENSG00000290888 TMEM128 ENSG00000289032 LYAR ZBTB49 STX18-IT1 ENSG00000237170 LINC01587 ENSG00000287786 WFS1 MAN2B2 MRFAP1L2 LINC02482 LINC02481
TADA2B CFAP184 ENSG00000245468 LOC389199 ABLIM2 TRMT44 AC105345.1 CPZ UNC93B8 ENSG00000249219 SLC2A9 WDR1 RNA5SP155 ENSG00000289865 ZNF518B RAB28 NKX3-2 BOD1L1 MIR5091 ENSG00000250634 CPEB2 FBXL5 BST1 PFDN1P2 ENSG00000286280
ENSG00000242358 ENSG00000248138 NCAPG DCAF16 SLIT2 MIR218-1 DHX15 LINC02473 CCDC149 ZCCHC4 SEL1L3 TBC1D19 STIM2 ENSG00000251635 RFC1 UGDH UGDH-AS1 SMIM14 SMIM14-DT CHRNA9 NSUN7 APBB2 RNA5SP160 UCHL1 UCHL1-DT
ATP8A1 ENSG00000260519 AC097451.1 GUF1 GABRG1 GABRA2 ENSG00000249330 CORIN-AS1 TXK TEC FRYL OCIAD2 CWH43 ENSG00000249079 ENSG00000250016 DCUN1D4 DANCR LOC107986281 MIR4449 AC104066.4 SCFD2 AC105384.1 CHIC2 ENSG00000287534 PDGFRA
RNU6-410P CLOCK ENSG00000272969 CEP135 EXOC1-AS1 AASDH ENSG00000269921 PAICS PPAT SPMAP2L HOPX POLR2B NOA1 IGFBP7 IGFBP7-AS1 AC111197.1 ENSG00000248660 AC108517.2 EPHA5 EPHA5-AS1 UBA6 UBA6-DT YTHDC1 ENSG00000251284 UTP3
RUFY3 RNU6-784P AC009570.1 DCK ENSG00000250877 CXCL1 MTHFD2L AC093677.2 BTC PARM1 PARM1-AS1 RCHY1 THAP6 NAAA SCARB2 FAM47E FAM47E-STBD1 AC034139.1 CCDC158 RNU6-145P MIR4450 ENSG00000289586 SEPTIN11 CCNG2 LOC101928893
BMP2K-DT PRDM8 FGF5 BMP3 RNU5A-2P RASGEF1B MIR575 SEC31A PLAC8 CDS1 ENSG00000248725 MIR4451 MAPK10 AFF1 C4orf36 KLHL8 NUDT9 SPP1 AC131944.1 ENSG00000289034 RNU6-112P PPM1K PPM1K-DT HERC3 TIGD2
ATOH1 UNC5C ENSG00000271474 RAP1GDS1 ENSG00000214559 ENSG00000289532 ENSG00000250496 DDIT4L DDIT4L-AS1 LINC01216 MIR8066 RNU6-462P ENSG00000251309 SLC39A8 RPL21P49 MANBA SLC9B2 CXXC4-AS1 TET2 PPA2 GSTCD GIMD1 DKK2-AS2 DKK2 CYP2U1
LEF1 LEF1-AS1 RPL34 SEC24B SEC24B-AS1 ENSG00000288913 ENSG00000249519 ENSG00000288685 FAM241A AP1AR ENSG00000260526 TIFA NEUROG2 NEUROG2-AS1 ZGRF1 LARP7 AC106864.1 ARSJ RN7SL808P NDST3 PRSS12 SEC24D SYNPO2 MYOZ2 ARLN
PDE5A MAD2L1 CCNA2 BLTP1 SPRY1 PPIAP76 ANKRD50 ENSG00000289869 AC093591.2 PLK4 LARP1B PGRMC2 LOC101927259 EEF1GP8 ENSG00000251440 LINC00499 NOCT RNU6-531P ELF2 ENSG00000288785 ENSG00000290022 NDUFB4P9 ELMOD2 TBC1D9 ENSG00000273472
INPP4B USP38 USP38-DT C4orf51 ENSG00000279845 AC097372.1 TTC29 EDNRA DCLK2 SH3D19 FHIP1A-DT AC107074.1 TIGD4 ARFIP1 TMEM131L TLR2 GUCY1A1 GUCY1B1 AC096736.1 ENSG00000280284 ENSG00000250622 GASK1B-AS1 NUDT19P5 LOC101928007 AIDAP2
ETFDH FNIP2 TMA16 MARCHF1 LOC391711 TRIM75 KLHL2 MSMO1 TLL1 PALLD AC080188.1 ENSG00000279384 NEK1 ENSG00000229204 ENSG00000198948 GALNT7-DT HMGB2 SAP30 SAP30-DT HAND2 HAND2-AS1 ENSG00000289179 FBXO8 WDR17 AC108169.1
MIR1305 WWC2 WWC2-AS2 CDKN2AIP ING2 ING2-DT AC074194.1 AC107222.2 ENPP6 ENSG00000249096 IRF2 IRF2-DT AC099343.4 CASP3 ACSL1 ENSG00000286256 LINC01093 SLC25A4 CFAP97 LRP2BP ANKRD37 UFSP2 CFAP96 SORBS2-AS1 TLR3
LRRC14B ENSG00000248925 PDCD6 PDCD6-AHRR AHRR SLC9A3-OT1 ENSG00000225138 ENSG00000248949 MIR6075 ENSG00000271119 ENSG00000291055 NDUFS6 MRPL36 IRX1 LINC02199 CMBL ROPN1L ENSG00000250600 LINC01513 ENSG00000279450 DNAH5-AS1 TRIO LOC107986376 MARK2P5 RETREG1
RETREG1-AS1 AC022113.1 ENSG00000243538 RNA5SP180 BASP1 BASP1-AS1 C5orf22 DROSHA PDZD2 TARS1 ENSG00000249572 ENSG00000250914 SLC45A2 ENSG00000271874 RAI14 AC025754.1 TTC23L TTC23L-AS1 DNAJC21 AGXT2 SPEF2 SKP2 LMBRD2 NADK2 RANBP3L
AC114277.1 NIPBL NIPBL-DT ENSG00000250455 GDNF ENSG00000248587 EGFLAM-AS4 EGFLAM EGFLAM-AS5 RICTOR ENSG00000289196 FYB1 DAB2 ENSG00000289699 LINC02104 TTC33 SNORD72 CARD6 OXCT1 ENSG00000248668 RIMOC1 ENSG00000249266 ANXA2R-AS1 NIM1K ENSG00000249779
HMGCS1 ENSG00000188850 CCL28 PAIP1 MRPS30 MRPS30-DT EMB PARP8 ENSG00000289056 AC008808.1 LINC02106 B3GNTL1P1 ITGA2 ITGA2-AS1 ENSG00000285831 NDUFS4 ARL15 ENSG00000288957 SNX18 ENSG00000280159 LOC124900976 ESM1 CDC20B MIR449C LOC100419851
MIR5687 PLPP1 ANKRD55-AS1 IL6ST IL6ST-DT MAP3K1 ENSG00000250961 LOC101928505 PLK2 PDE4D-AS1 DEPDC1B ENSG00000287434 SMIM15 ENSG00000251279 LOC105378998 SREK1IP1 CWC27 NLN SGTB ENSG00000269961 ERBIN SREK1 ENSG00000248846 PIK3R1 AC093523.1
CCNB1 AC010273.2 GTF2H2C MRPS27 ENSG00000244061 AC063979.2 FCHO2 ENSG00000272081 ENSG00000249743 FOXD1 ENSG00000255883 ARHGEF28 ENSG00000249293 ENSG00000250071 FAM169A ENSG00000271714 ENSG00000289535 HMGCR AC008897.2 ENSG00000242198 POC5 ENSG00000251078 F2RL1 ENSG00000289924 AGGF1
ENSG00000285000 ZBED3 ZBED3-AS1 PDE8B TBCA AC108482.1 ENSG00000249372 ENSG00000254170 DMGDH BHMT2 JMY MSH3 DHFR ENSG00000251001 ZCCHC9 CKMT2-AS1 ACOT12 AC104118.1 VCAN-AS1 EDIL3 EDIL3-DT ENSG00000289462 MEF2C-AS1 POLR3G MBLAC2
LYSMD3 AC093298.2 ENSG00000278905 FAM81B ARSK SKIC3 GPR150 RFESD GLRX ELL2 AC104123.1 MIR583HG ENSG00000289337 CAST LNPEP AC009126.1 MRPS35P2 ENSG00000251553 RGMB-AS1 LOC105379100 SLCO4C1 EFNA5 ENSG00000272523 ENSG00000289260 PJA2
MAN2A1 TSLP STARD4 STARD4-AS1 NREP APC ZRSR2P1 REEP5 TRIM36 FEM1C TICAM2 ENSG00000249249 ATG12 AP3S1 ARL14EPL COMMD10 ENSG00000271918 AC018752.1 SEMA6A HSD17B4 TUBAP15 LOX SNX2 PPIC ENSG00000249996
CEP120 AC016556.1 ENSG00000248752 GRAMD2B LMNB1 AC011416.3 ENSG00000249577 SLC12A2-DT FBN2 ADAMTS19 ENSG00000249421 CHSY3 HINT1 CDC42SE2 FNIP1 ENSG00000273217 ENSG00000279584 ACSL6-AS1 MIR6830 MIR3936 SLC22A5 MIR3936HG ENSG00000197536 ENSG00000283782 IRF1
RAD50 SHROOM1 HSPA4 ENSG00000279691 AC113410.4 LOC105379178 ENSG00000250244 WSPAR ENSG00000271128 PPP2CA MIR3661 ENSG00000270177 ENSG00000272772 CDKL3 UBE2B ENSG00000273345 AC005355.1 JADE2 SEC24A SAR1B DDX46 TXNDC15 LINC02900 MACROH2A1 AC026691.1
LOC107986453 ENSG00000277859 KLHL3 FAM13B ENSG00000246323 CDC25C ENSG00000120709 KDM3B REEP2 EGR1 ENSG00000289267 ETF1 ENSG00000289155 CTNNA1 CTNNA1-AS1 ENSG00000280987 SNHG4 RNU5B-4P ECSCR ENSG00000279686 STING1 AC008667.1 NRG2 CYSTM1 HBEGF
EIF4EBP3 SRA1 APBB3 SLC35A4 MIR6831 RPL36P11 CD14 TMCO6 PCDHAC1 PCDHB2 PCDHB1-AS1 PCDHGC3 DIAPH1-AS1 PCDH1 DELE1 GNPDA1 ENSG00000274721 ENSG00000277968 LINC01844 ARHGAP26-AS1 ENSG00000285366 ENSG00000249881 ENSG00000285605 PRELID2 PPP2R2B
DPYSL3 AC116312.1 ABLIM3 PCYOX1L ENSG00000253618 ENSG00000253865 IL17B CSNK1A1 LOC124901221 CSF1R PDGFRB SYNPO MYOZ3 SMIM3 PDGFRL2P SLC36A1 AC091962.1 MFAP3 FAM114A2 CNOT8 CYFIP2 ENSG00000253653 AC008676.1 NIPAL4 ENSG00000285868
THG1L AC091979.2 EBF1 UBLCP1 ENSG00000288764 IL12B AC008703.1 ENSG00000249738 ADRA1B ENSG00000248626 PTTG1 HMMR NUDCD2 TENM2 ENSG00000279739 ENSG00000253978 RARS1 RANBP17 SMIM23 FBXW11 ENSG00000288799 NEURL1B DUSP1 ENSG00000289170 AC008632.1
AC008663.3 LINC01411 HRH2 CPLX2 SIMC1 RNF44 GPRIN1 UNC5A ZNF346 FGFR4 MXD3 RGS14 PFN3 GRK6 PRR7 ENSG00000279821 FAM193B TMED9 B4GALT7 PROP1 RMND5B PHYKPL CLK4 ZNF354A AACSP1
ZNF354B ZNF879 ZNF354C LOC107986494 RUFY1 HNRNPH1 CANX HMGB3P22 MAML1 MRNIP MRNIP-DT RASGEF1C ENSG00000280161 LINC00847 HEIH ZFP62 BTNL9 LINC01962 ENSG00000250222 AC008443.9 SNORD95 SNORD96A IRF4 AL512308.1 AL392183.1
FOXF2 ENSG00000280423 ENSG00000232999 SERPINB6 LINC01011 ENSG00000232654 SERPINB8P1 RIPK1 ENSG00000272277 BPHL TUBB2B ENSG00000288840 AL445309.1 SLC22A23 ENSG00000270504 FAM50B AL138831.2 ENSG00000288904 ECI2 ECI2-DT AL136309.4 ENSG00000216307 ENSG00000237716 DDERMMAL ENSG00000260239
KU-MEL-3 PPP1R3G FARS2-AS1 NRN1 AL031123.2 AL139095.5 ENSG00000217746 BLOC1S5 BLOC1S5-TXNDC5 EEF1E1 LOC105374910 ENSG00000265818 MIR5689HG AL358777.1 TMEM14B TMEM14B-DT ENSG00000272162 ELOVL2 AL022098.1 TMEM170B AL022724.2 HIVEP1 PHACTR1 ENSG00000145979 ENSG00000289257
NOL7 ENSG00000261071 RANBP9 RNF182 JARID2 JARID2-AS1 DTNBP1 MYLIP FAM8A1 ENSG00000286885 TPMT RNF144B ID4 ENSG00000289981 SOX4 AL512380.2 DCDC2 KAAG1 ENSG00000288851 GMNN AL160400.1 AL133268.2 CARMIL1 AL022170.1 H2AC1
H2BC1 LINC02980 ENSG00000234816 H2BC3 H3C3 HFE H1-4 H4C4 ENSG00000216331 H3C6 H2AC9P H1-3 H3C8 H4C8 BTN2A2 ABT1 ENSG00000243307 H2AC11 ENSG00000290009 POM121L2 ENSG00000237154 ENSG00000218347 H1-5 H3C11 H4C13
H3C12 H2BC17 H2AC17 ENSG00000219891 ZKSCAN8 ENSG00000226314 PGBD1 ENSG00000287279 LINC00533 ENSG00000225173 HCG15 AL662791.1 OR2P1P SNORD32B AL645939.4 AL645939.5 ENSG00000236603 PRR3 GNL1 ABCF1 ENSG00000290047 ATAT1 MDC1 TUBB DDR1
MIR4640 APOM BAG6 C6orf47 MIR4646 MPIG6B DDAH2 VARS1 SNORD48 SNHG32 NEU1 ZBTB12 SKIC2 NELFE ENSG00000286974 PPT2 PPT2-EGFL8 LOC100507547 ENSG00000285085 BRD2 AL645941.3 VPS52 RPS18 PFDN6 WDR46
DAXX KIFC1 PHF1 BAK1 UQCC2 SMIM29 NUDT3 PACSIN1 TCP11 SCUBE3 DEF6 MIR7111 LINC03135 CLPSL2 SRPK1 MAPK14 KCTD20 PXT1 PPIL1 TBC1D22B TMEM217 TMEM217B ENSG00000204110 MDGA1 BTBD9
SAYSD1 KIF6 LRFN2 NFYA OARD1 ADCY10P1 AL031778.1 TREM2 NCR2 FOXP4 FOXP4-AS1 ENSG00000230913 ENSG00000124593 PRICKLE4 CCND3 TAF8 PEX39 PTCRA CNPY3 ENSG00000287825 GNMT TTBK1 ABCC10 DLK2 YIPF3
POLR1C XPO5 POLH AL136131.2 CAPN11 CDC5L RCAN2 CYP39A1 SLC25A27 TNFRSF21 CD2AP ENSG00000270761 CENPQ MMUT ENSG00000279127 ENSG00000216775 LOC730101 TMEM14A FBXO9 LOC128031835 GCLC LRRC1 TINAG ENSG00000220725 ENSG00000231441
BEND6 BAG2 ENSG00000226803 PHF3 ADGRB3 ENSG00000230910 LOC127898563 NDUFAB1P1 B3GAT2 MIR30A RIMS1 KCNQ5 ENSG00000285844 MIR4282 EEF1A1 ENSG00000229862 ENSG00000289286 SLC17A5 CD109 CD109-AS1 CDC50A TMEM30A-DT MYO6 TENT5A DOP1A
PGM3 RWDD2A ME1 CYB5R4 TBX18 ENSG00000216523 LINC02535 ENSG00000214460 ENSG00000216439 NT5E ENSG00000280232 SYNCRIP ZNF292 LOC124901355 ENSG00000111850 PNRC1 PM20D2 PM20D2-AS1 UBE2J1 LYRM2 ENSG00000287789 MAP3K7 EPHA7 ENSG00000287683 ENSG00000270484
ENSG00000289178 AL033379.1 ENSG00000283010 ENSG00000289501 ENSG00000228082 ASCC3 ENSG00000260000 ENSG00000270987 POPDC1 POPDC1-AS1 RPL7AP35 PREP ENSG00000286084 MIR587 PDSS2 OSTM1 SNX3 ENSG00000286562 ENSG00000271608 ARMC2 CCDC162P CD164 AL359711.2 ZBTB24-DT DDO
SLC22A16 RPS19P5 LOC105377940 ENSG00000217041 SLC16A10 SLC60A2 SLC60A2-DT CCN6 LAMA4 LOC101927664 LINC02541 HS3ST5 FRK CALHM6 KPNA5 VGLL2 ENSG00000287253 DCBLD1 CEP85L ASF1A TBC1D32 ENSG00000272714 PKIB HDDC2 HEY2
HINT3 TRMT11 RNF146 ECHDC1 PTPRK ENSG00000289190 LAMA2 TMEM244 L3MBTL3 ENSG00000200895 ENSG00000219532 ENSG00000280155 VNN1 SLC18B1 ENSG00000287413 ENSG00000216753 SGK1 AL355881.1 LINC01010 ENSG00000236703 PDE7B LOC101928373 MTFR2 BCLAF1 LOC124901408
AL023284.4 ENSG00000286646 MAP3K5 PEX7 SLC35D3 ARFGEF3 SMIM28 ENSG00000274594 ENSG00000216802 LOC124900217 REPS1 ABRACL LOC100129844 CITED2 AL050338.1 LINC02941 ENSG00000234147 VTA1 NMBR ENSG00000232618 AIG1 FUCA2 STX11 UTRN ENSG00000289850
EPM2A AL023806.1 STXBP5-AS1 AL513164.1 ENSG00000215223 ENSG00000236591 TAB2 ZC3H12D PPIL4 KATNA1 LATS1 LOC645967 PCMT1 RAET1E ULBP2 ENSG00000215094 ULBP1 ULBP3 PPP1R14C AL138733.2 AKAP12 ZBTB2 RNU6-813P SYNE1-AS1 SYNE1
FBXO5 AL080276.2 SCAF8 TFB1M ENSG00000220347 AL355297.2 MIR4466 TMEM242 ENSG00000271040 ZDHHC14 AL117344.2 SNX9 AL391863.2 SNX9-AS1 SRP72P2 TULP4 CACYBPP3 EZR EZR-AS1 RSPH3 TAGAP-AS1 SLC22A2 ENSG00000287656 LPAL2 ENSG00000276960
AGPAT4 ENSG00000288696 AL133538.1 PRR18 LOC107986669 SFT2D1 LOC100289495 RPS6KA2-IT1 ENSG00000231654 RNASET2 ENSG00000249141 CEP43 Z94721.1 ENSG00000272980 Z94721.3 AL353747.2 ENSG00000235994 AL606970.2 AL136129.1 THBS2 WDR27 C6orf120 ENSG00000285733 PHF10 AL354892.1
AL354892.2 FAM120B AL078605.1 AL008628.1 PSMB1 TBP PDCD2 ENSG00000249852 LOC105375118 LOC442497 LOC116435278 AC147651.3 PRKAR1B-AS2 DNAAF5 PRKAR1B SUN1 GET4 COX19 CYP2W1 AC073957.1 GPR146 GPER1 CHLSN MICALL2 ENSG00000225981
INTS1 TMEM184A MIR4655 SNX8 BRAT1 LOC107986760 AMZ1 AC024028.1 RADIL RBAK RBAK-RBAKDN ENSG00000188365 AC093620.1 MIR589 ACTB AC006483.2 FSCN1 RNF216 FAM220A SMIM10L3 INTS15 ZNF853 ZNF12 ENSG00000236712 MIOS
ENSG00000272894 CCNB2P1 GLCCI1 ICA1 ENSG00000229970 ENSG00000244239 AC007128.2 SCIN AC011287.1 RPL36AP26 LOC317727 AHR LOC101927609 ENSG00000283321 AC006482.1 SNX13 ENSG00000279048 HDAC9 RN7SKP266 TWIST1 AC003986.3 LOC101927769 SP4 ENSG00000290069 DNAH11
CDCA7L RAPGEF5 ENSG00000105889 HYCC1 NUP42 GPNMB MALSU1 ENSG00000289109 CCDC126 FAM221A AC006026.3 GSDME RPL7AP41 MIR148A ENSG00000288962 LINC02981 SKAP2 ENSG00000253552 HOXA-AS3 HOXA3 ENSG00000272801 ENSG00000273433 HOXA7 HOXA10 HOXA10-HOXA9
HOXA13 ENSG00000243766 ENSG00000276609 ENSG00000278708 HIBADH ENSG00000174495 AC005013.1 TRIL AC005162.2 CPVL ENSG00000288973 ENSG00000225264 DPY19L2P3 ENSG00000227014 SCRN1 LOC105375216 NOD1 ENSG00000281039 CRHR2 INMT INMT-MINDY4 MINDY4 AVL9 NT5C3A BBS9
RP9 AC008080.2 AC008080.3 SEPTIN7 SEPTIN7-DT NME8 EPDR1 TRGV11 ENSG00000225992 TRGV1 RALA AC004837.4 CDK13 ENSG00000259826 INHBA ENSG00000289403 MIR3943 LUARIS ENSG00000229497 TUBG1P ENSG00000239556 DBNL ENSG00000288746 PGAM2 AC017116.1
AEBP1 MIR4649 POLD2 NUDCD3 DDX56 TMED4 AC004938.2 AC013436.1 H2AZ2 H2AZ2-DT PURB ADCY1 AC004870.4 ENSG00000242552 LINC03211 C7orf57 UPP1 ABCA13 COBL AC006478.2 LINC01445 ENSG00000288525 ENSG00000218586 ENSG00000280890 VOPP1
AC099681.2 MRPS17 PHKG1 ENSG00000239985 CCT6A3P VKORC1L1 CRCP ENSG00000290090 TPST1 LINC03011 ENSG00000177418 KCTD7 ENSG00000284461 ENSG00000289015 ENSG00000289177 GTF2IRD1P1 CALN1 NSUN5 BAZ1B BCL7B AC005089.1 ENSG00000225969 CLDN3 CLDN4 EIF4H
LAT2 GTF2IRD1 AC211433.2 CASTOR2 RCC1L ENSG00000242073 HIP1 CCL24 RHBDD2 POR MIR4651 TMEM120A HSPB1 YWHAG SSC4D POMZP3 CCDC146 ENSG00000214439 ENSG00000291121 RSBN1L APTR PHTF2 TMEM60 AC006043.1 ENSG00000251276
SEMA3A CROT TP53TG1 ENSG00000273623 ENSG00000276185 SLC66A2P1 ZNF804B TEX47 STEAP1 STEAP2 STEAP2-AS1 AC002458.1 FZD1 CYP51A1 CYP51A1-AS1 LRRD1 TMBIM7P AC000065.1 CDK6 CDK6-AS1 MIR4652 AC003092.1 COL1A2 SGCE PPP1R9A
PPP1R9A-AS1 SLC25A13 DLX5 CCZ1P1 ENSG00000284707 BAIAP2L1 NPTX2 ENSG00000288889 TMEM130 SMURF1 ZNF789 AZGP1P1 ZKSCAN1 MIR25 MIR93 MIR106B MCM7 AP4M1 LAMTOR4 ENSG00000288976 ZCWPW1 MEPCE PPP1R35 PPP1R35-AS1 AC092849.2
ENSG00000225807 PCOLCE MOSPD3 ACTL6B GNB2 TRIP6 MIR6875 SRRT AP1S1 AZGP1P2 CUX1 DNAJC2 PSMC2 ENSG00000222386 ENSG00000270764 ENSG00000271482 SRPK2 AC004917.1 PRKAR2B BCAP29 AC004839.2 SLC26A4 ENSG00000233705 LOC124901861 LAMB1
DOCK4 ZNF277 IFRD1 LOC128031837 ENSG00000288640 SAMTOR HRAT17 MIR3666 TES ENSG00000243243 ENSG00000004866 MIR6132 ING3 WNT16 FAM3C ASB15 AC006148.1 GPR37 ENSG00000236105 SND1 ENSG00000240790 RBM28 RNU7-27P PRRT4 ENSG00000242588
ENSG00000273270 IMP3P2 CCDC136 ATP6V1F IRF5 ENSG00000244556 SMO SMKR1 MIR96 MIR183 UBE2H ZC3HC1 TMEM209 SSMEM1 CPA2 MEST ENSG00000229858 H4P1 MKLN1-AS AC008264.2 PODXL LOC100506937 CHCHD3 RNU6-92P ENSG00000273297
AKR1B15 AGBL3 CYREN AC083862.3 WDR91 FAM180A AC015987.1 DGKI ENSG00000289438 CREB3L2-AS1 IFT56 TBXAS1 HIPK2 KDM7A KDM7A-DT NDUFB2 NDUFB2-AS1 OR9A4 TRBV4-1 ENSG00000242771 TRBV7-3 ENSG00000239944 TRBV9 TRBV12-2 TRBV20-1
TRBJ2-1 TRBJ2-2 TRBJ2-2P TRBD2 TCAF1 LOC124901766 ENSG00000286171 AC073140.2 PDIA4 ZNF786 ZNF398 ZNF282 ZNF777 KRABD3 ACTR3C LRRC61 KCNH2 ABCB8 AC010973.2 FASTK TMUB1 GBX1 CHPF2 NUB1 LINC01003
XRCC2 PAXIP1 AC099552.5 AC008060.4 LOC105375594 EN2-DT EN2 RBM33 RBM33-DT AC009403.2 LOC389602 RNF32 RNF32-DT NOM1 ESYT2 DYNC2I1 ENSG00000288985 DLGAP2 ENSG00000253853 MCPH1 MCPH1-DT ANGPT2 MIR8055 AGPAT5 ENSG00000249898
MIR4659B PRAG1 LINC02950 ERI1 MSRA ENSG00000260093 AC034111.2 AC104964.3 SOX7-AS1 AF131215.4 AF131215.2 RPL17P29 XKR6 TDH-AS1 FAM167A AF131216.5 NEIL2 DEFB135 USP17L7 ENPP7P6 DLC1 C8orf48 MICU3 ENSG00000289225 ZDHHC2
VPS37A CNOT7 SLC7A2 ENSG00000277466 MTUS1 MTUS1-DT ASAH1 ENSG00000245281 AC025062.3 SH2D4A CSGALNACT1 RNA5SP257 AC023403.1 AC021613.1 GFRA2 XPO7 NPM2 DMTN NUDT18 HR HRURF BMP1 AC105206.1 ENSG00000254064 CCAR2
AC105046.1 LOC105379321 RHOBTB2-AS1 CHMP7 NKX3-1 NKX2-6 AC012574.1 STC1 AC107373.3 ENSG00000287185 DOCK5 KCTD9 CDCA2 BNIP3L SDAD1P1 DPYSL2 CCDC25 RNU6-1276P PNOC FZD3 AC108449.2 HMGB1P23 ENSG00000288735 DUSP4 ENSG00000285601
ENSG00000280147 SARAF AC044849.1 RBPMS AC102945.1 GSR PPP2CB AC068931.1 LOC128092250 ENSG00000287152 LINC01605 ENSG00000253181 ERLIN2 LOC102723701 ENSG00000233170 RAB11FIP1 PLPP5 FGFR1 AC069120.1 AC016813.1 AC067817.1 ENSG00000289853 AC048387.1 GOLGA7 KRT18P37
AC009630.2 ENSG00000289514 AP3M2 AC103724.3 POLB VDAC3 ENSG00000254131 RNF170 HOOK3 MIR4469 POMK ENSG00000276685 ENSG00000248347 ENSG00000253817 MCM4 UBE2V2 RNA5SP531 ENSG00000279881 ENSG00000253688 ENSG00000233858 CLXN AC090155.1 ENSG00000254314 AC131902.1 AC022034.4
MRPL15 RNU6ATAC32P XKR4-AS1 LYN ENSG00000248578 CHCHD7 PLAG1 LINC00968 LINC01606 FAM110B UBXN2B CA8 RAB2A ENSG00000251396 AC068389.1 NKAIN3 ENSG00000285971 GGH YTHDF3 ENSG00000270673 BHLHE22-AS1 MTFR1 ENSG00000272192 AC084082.1 LINC00967
RRS1 RRS1-DT ENSG00000285655 ADHFE1 ENSG00000285791 AC009879.4 MYBL1 CPA6 PREX2 TRAM1 LACTB2-AS1 TRPA1 RDH10 RPL7 STAU2 ELOC TMEM70 RNU6-1300P AC087672.1 JPH1 GDAP1 PI15 ZFHX4-AS1 PEX2 ENSG00000288756
PKIA ENSG00000253919 IL7 ENSG00000285744 AC009686.2 ZBTB10 AC012533.1 ENSG00000290914 ZFAND1 LRRCC1 MMP16 ENSG00000253553 ENSG00000275103 OSGIN2 NBN DECR1 LOC105375635 OTUD6B OTUD6B-AS1 ENSG00000275386 INTS8 NDUFAF6 CCNE2 TP53INP1 PLEKHF2
ENSG00000253945 UQCRB UQCRB-AS1 TSPYL5 ERICH5 STK3 ENSG00000237704 AP000424.2 ZNF706 RRM2B ENSG00000246263 ENSG00000253633 KLF10 ENSG00000253320 ATP6V1C1 AP003550.1 BAALC MIR3151 AC025370.1 LRP12 ZFPM2 AP000428.2 AC091010.1 RSPO2 NUDCD1
ENY2 AC055788.1 AC103993.1 TRPS1 MED30 EXT1 ENPP2 DSCC1 ENSG00000245330 SNTB1-AS2 AC068413.1 HAS2-AS1 AC016405.2 DERL1 ZHX1 ENSG00000254388 ATAD2 NTAQ1 FBXO32 AC090193.1 KLHL38 LOC101927588 TMEM65 RNF139 RNF139-DT
LINC00964 LOC105375743 MRS2P1 TRIB1 LINC00861 AC084116.1 LRATD2 PRNCR1 AC018714.2 CCAT2 CASC8 LINC02912 RN7SKP226 RN7SKP206 AC011257.1 AC131568.1 OC90 KCNQ3 HPYR1 SLA NDRG1 ZFAT AC040914.1 ENSG00000253915 DENND3-AS1
TSNARE1 LYPD2 ZNF696 ENSG00000272172 TOP1MT RHPN1 RHPN1-AS1 MROH6 ENSG00000255050 CCDC166 MAPK15 SACK1H PUF60 PARP10 AC109322.1 MIR6847 SHARPIN MAF1 WDR97 MROH1 DGAT1 FBXL6 SLC52A2 ADCK5 CPSF1
AC233992.3 AC084125.1 TMEM276-ZFTRAF1 PPP1R16A GPT ZNF252P-AS1 ZNF252P ZNG1A LOC124902108 ENSG00000229875 ENSG00000233575 SMARCA2 VLDLR VLDLR-AS1 PUM3 ENSG00000289552 GLIS3 ENSG00000228322 KLF4P1 CD274 PDCD1LG2 GLDC MAHAC PTPRD-DT AL355672.1
AL161449.2 RPL7AP47 ENSG00000237137 ENSG00000215237 ENSG00000291185 TTC39B SNAPC3 BNC2 SH3GL2 SAXO1 RRAGA DENND4C RPS6 MLLT3 MIR31HG ENSG00000235108 CDKN2A CDKN2B-AS1 AL449423.1 CDKN2B AL157937.1 DMRTA1 AL445623.1 LOC101929563 TUSC1
AL360014.1 KCTD10P1 ENSG00000223421 ACO1 NDUFB6 B4GALT1 B4GALT1-AS1 NFX1 NOL6 SUGT1P1 TRBV20OR9-2 PTENP1 PTENP1-AS KIF24 MYORG DNAI1 FAM219A SIGMAR1 CCL21 DNAJB5 DNAJB5-DT SPATA31G1 VCP ENSG00000288699 FANCG
UNC13B RUSC2 CCDC107 RMRP ARHGEF39 AL133410.2 TMEM8B OR13E1P OR2S1P RNF38 MIR4475 ZBTB5 TOMM5 ENSG00000256966 EXOSC3 ENSG00000213839 SLC25A51 ENSG00000291061 ENSG00000180071 FAM240B FRG1HP RNA5SP283 LINC01410 AL512625.3 ADGRF5P1
ZNG1E TMEM252 TMEM252-DT LINC01506 PABIR1 ENTREP1 AL355140.1 APBA1 AL162412.1 ENSG00000289159 ENSG00000230003 LOC101927234 CYP1D1P ENSG00000270954 C9orf40 ENSG00000203321 CARNMT1 OSTF1 VPS13A VPS13A-AS1 GNA14 LNCARSR RPS20P25 RASEF AL499602.1
FRMD3 GKAP1 LOC124900638 AGTPBP1 AL353743.2 KIF27P2 C9orf153 ISCA1 ENSG00000288575 ENSG00000288903 DAPK1 CTSL LOC100420576 CDK20 ENSG00000287750 SPIN1 LOC124902204 LINC02843 SHC3 SEMA4D LINC03062 BX470209.1 LOC101927847 ENSG00000278382 DIRAS2
ENSG00000229694 LOC105379829 ENSG00000289123 NFIL3 SNORA84 MIR3651 IARS1 AL157827.2 IPPK BICD2 FGD3 NINJ1 FAM120A LOC101928014 FBP2 FBP1 MIR6081 AL161729.2 LOC158434 HABP4 ZNF782 CTSV VN1R51P CCDC180 TDRD7
AL512590.3 XPA ANP32B AL354726.1 NANS TRIM14 TBC1D2 ANKS6 RN7SL794P SEC61B ALG2 ENSG00000277465 NR4A3 STX17 ENSG00000255145 ENSG00000200966 ACNATP ZNF189 MRPL50 TMEM246-AS1 NIPSNAP3B SLC44A1 ENSG00000279609 TAL2 ZNF462
RAD23B AL359552.1 KLF4 RPL31P43 ELP1 ABITRAM CTNNAL1 C9orf152 SVEP1 ECPAS ZNF483 GNG10 SHOC1 SUSD1 ZFP37 POLE3 C9orf43 AKNA AL138895.1 PAPPA AL137024.1 FBXW2 B3GALT9 PSMD5 PHF19
RAB14 GSN AL513122.2 GSN-AS1 GGTA1 DAB2IP TTLL11 PTGS1 AL359636.2 PDCL STRBP ENSG00000237336 NEK6 AL162724.1 PSMB7 MIR181B2 ENSG00000236643 RPL35 ARPC5L GOLGA1 SCAI HSPA5 HSPA5-DT GAPVD1 ENSG00000229582
PBX3 AL589923.1 MVB12B AL161731.1 RALGPS1 DENRP4 ZNF79 TOR2A CDK9 MIR3960 MIR2861 MIR4672 DPM2 ENSG00000234771 PTGES2 PTGES2-DT LCN2 CIZ1 GOLGA2 SWI5 SLC27A4 ZER1 ENDOG SH3GLB2 IER5L
ENSG00000204055 ENSG00000179082 LOC124900275 AL391056.2 ASB6 PTGES UBE2V1P4 C9orf78 USP20 ENSG00000288956 AL158207.2 GPR107 ENSG00000289226 ENSG00000289933 FUBP3 ENSG00000236658 AIF1L AL157938.4 PLPP7 ENSG00000289000 PRRC2B ENSG00000288841 POMT1 RAPGEF1 TTF1
GTF3C4 DDX31 TSC1 MIR6877 RALGDS GBGT1 ENSG00000285245 SURF1 SURF2 REXO4 FAM163B DBH DBH-AS1 BRD3OS LOC100130548 BRD3 RXRA MIR4669 AL669970.2 PPP1R26-AS1 CAMSAP1 ENSG00000238058 UBAC1 ENSG00000279813 CCDC187
GPSM1 C9orf163 MIR4674 LINC01451 DIPK1B LCN8 CCDC183 ENSG00000273066 ENSG00000213212 PHPT1 EDF1 TRAF2 MIR4479 ENSG00000198454 PTGDS ENSG00000284341 ENSG00000148362 ABCA2 LINC02908 SAPCD2 UAP1L1 MAN1B1 MAN1B1-DT DPP7 SSNA1
ANAPC2 RNF208 CYSRT1 RNF224 TUBB4B CIMIP2A STPG3-AS1 TOR4A NRARP EXD3 NOXA1 DPH7 ARRDC1 ENSG00000283411 MIR602 CACNA1B-AS2 LINC00685 ANOS1 FRMPD4 PIR ACE2 CLTRN ENSG00000285602 CA5BP1 CA5B
REPS2 RAI2 SCML2 PPEF1 SH3KBP1 BCLAF3 EIF1AX-AS1 RPS6KA3 CNKSR2 LOC124905258 SMPX ZFX PCYT1B POLA1 ENSG00000231542 ENSG00000271088 ENSG00000232370 ENSG00000238123 LINC01281 ENSG00000289122 ENSG00000289570 ATP6AP2 MPC1L AC092473.2 ENSG00000237661
DDX3X ENSG00000233033 ENSG00000237875 ENSG00000228780 KDM6A LINC01204 ENSG00000270069 SLC9A7 ENSG00000196741 ARAF ENSG00000289890 SLC38A5 HDAC6 PQBP1 TIMM17B PIM2 OTUD5 ENSG00000288908 PLP2 USP27X-DT USP27X CCNB3 SHROOM4 NUDT10 GPR173
TSPYL2 ENSG00000227329 IQSEC2 PHF8 FAM120C USP51 ENSG00000288739 RRAGB KLF8 SPIN3 ENSG00000234570 ENSG00000233661 ARHGEF9 MIR1468 AMER1 AL356317.2 ZC3H12B MSN ENSG00000228328 OPHN1 IGBP1 GDPD2 SNX12 GJB1 NONO
ITGB1BP2 OGT NHSL2 RPS4X PHKA1 MAP2K4P1 XIST ENSG00000278039 MIR374A MIR545 ZDHHC15 SPRYD7P1 ATRX PGK1 RTL3 PDK1P2 KLHL4 PABPC5 PABPC5-AS1 TUBB4BP8 TRMT2B ARMCX3 ENSG00000228275 FOXN3P1 ARMCX5
ARMCX5-GPRASP2 BEX2 TCEAL4 TCEAL1 MORF4L2 ENSG00000231154 RAB9B FAM199X CLDN2 ENSG00000289923 TSC22D3 NCBP2L ACSL4 ENSG00000289365 AMOT LOC105373314 NKRF ENSG00000289864 UPF3B C1GALT1C1 ENSG00000232496 CHCHD2P1 APLN ZDHHC9 UTP14A
ENSG00000235189 BCORL1 AIFM1 AL139234.1 RAB33A SLC25A14 GPR119 ENSG00000271677 MBNL3 GPC3-AS1 RTL8B MMGT1 SLC9A6 MAP7D3 ARHGEF6 KRT8P6 LDOC1 SPANXA2-OT1 MIR510 EOLA2 EOLA2-DT MIR2114 CD99L2 HMGB3 PRRG3
GABRQ LOC124905237 ENSG00000224963 ATP2B3 PLXNB3 IDH3G SSR4 ARHGAP4 AC245140.1 FLNA EMD SNORA70 ATP6AP1 ATP6AP1-DT LAGE3 FAM3A G6PD IKBKG DKC1 EEF1A1P31
